Organism: Homo sapiens
Source: Enrichr library Rummagene signatures
Set type: gene sets mined from supplementary tables of open-access papers
Resource: https://rummagene.com/

Labelled down (1708):
A4GALT, ABCA1, ABCA12, ABCB4, ABCB9, ABCC12, ABCC2, ABCC3, ABCC5, ABCG1, ABHD11, ABHD17C, ABLIM3, ABTB2, ACACB, ACER1, ACKR3, ACOT6, ACOT9, ACP3, ACSBG1, ACSL3, ACSS1, ACTL10, ACVR1,
ADAM15, ADAM19, ADAMTS1, ADAMTS15, ADAMTS19, ADAMTS3, ADAMTS4, ADCY4, ADCY6, ADCY9, ADD3, ADGRF1, ADGRF4, ADGRG1, ADGRG6, ADGRL2, ADH1A, ADH1B, ADH1C, ADM, ADORA2A, ADORA2B, ADRA2A, ADRA2C, ADRB1,
AEN, AFAP1, AGR3, AGRN, AHDC1, AHNAK, AHR, AJUBA, AKAP1, AKNA, AKR7A2, AKR7A3, AKR7L, ALDH3B1, ALDH3B2, ALPK3, AMER1, AMIGO2, AMOT, AMOTL1, AMOTL2, AMZ1, ANGPTL4, ANK3, ANKRD2,
ANKRD22, ANKRD33B, ANKRD34A, ANKRD50, ANPEP, ANXA1, ANXA3, AOPEP, AP1S3, APBB2, APOBR, APOL1, APOL2, APOL3, APOL4, APOL6, AQP3, AR, ARAP1, ARC, ARF6, ARFGEF3, ARHGAP10, ARHGAP12, ARHGAP24,
ARHGAP27, ARHGAP29, ARHGAP32, ARHGAP35, ARHGAP40, ARHGAP42, ARHGAP8, ARHGEF10L, ARHGEF2, ARHGEF28, ARHGEF3, ARHGEF37, ARHGEF38, ARHGEF6, ARID3A, ARID5A, ARID5B, ARL4A, ARL6IP5, ARRB1, ARRDC1, ARSG, ASAP3, ASB13, ASCL2,
ATIC, ATOH8, ATOSA, ATP1B1, ATP2A3, ATP6V0A4, ATP6V1B1, ATP8A1, ATP8B1, ATXN1, AUTS2, AVPI1, AWAT2, AXIN2, B3GALT5, B3GNT3, B4GALNT3, B4GALT1, BAG1, BAG3, BAHCC1, BAIAP2L1, BAMBI, BATF, BBC3,
BBOX1, BCAR1, BCAR3, BCAS1, BCL11B, BCL2, BCL2L1, BCL3, BCL6, BCL9L, BCOR, BDKRB2, BDNF, BEND3, BHLHE40, BHLHE41, BICDL1, BIK, BLK, BLNK, BMF, BMP3, BMP4, BMPR1B, BOC,
BOK, BPIFA2, BRINP3, BTG1, BZW2, C1QTNF3, C1QTNF6, C2CD2, C2CD2L, C2CD4A, C5AR2, CA11, CA12, CA2, CA8, CABLES1, CACNA1H, CACNB3, CACNB4, CACNG4, CACNG6, CALHM2, CALML5, CAMK1D, CAMK2N1,
CAMKK1, CAMSAP3, CANT1, CAP2, CAPN8, CAPN9, CARD10, CARD14, CASKIN2, CASQ2, CASTOR1, CASZ1, CATSPERB, CBFA2T3, CBLC, CBLN2, CBR3, CBX2, CBX4, CCDC120, CCDC125, CCDC154, CCDC170, CCDC6, CCDC85A,
CCDC85C, CCDC88C, CCDC9B, CCL28, CCN2, CCND1, CCNG2, CCNJL, CCNO, CCR1, CCSER1, CD101, CD24, CD55, CDC25B, CDC42EP1, CDC42EP2, CDC42EP3, CDC42EP4, CDH1, CDH3, CDK6, CDKN1A, CDKN1B, CDR2L,
CDV3, CDYL2, CEACAM1, CEACAM21, CEACAM5, CEACAM6, CEACAM7, CEBPA, CEBPB, CEBPD, CECR2, CELSR2, CEMIP2, CEP126, CERK, CFAP45, CGN, CHML, CHRM1, CHST15, CISH, CITED1, CITED2, CITED4, CLCF1,
CLDN1, CLDN2, CLDN3, CLDN4, CLDN8, CLEC2D, CLEC3A, CLIC1, CLIC3, CLIC5, CLIP4, CLMN, CLN3, CLUH, CMBL, CMTM8, CMYA5, CNN2, CNN3, CNOT12, CNR1, COBL, COL17A1, COL4A2, COMT,
COMTD1, CORO1A, CORO2A, CPA4, CPEB1, CPEB2, CPSF4L, CPT1A, CRACR2B, CREB3L1, CREB3L4, CREB5, CRIM1, CRIP2, CRISPLD2, CRYBG1, CSF1, CSGALNACT1, CSRNP1, CTBP2, CTDSP1, CTDSP2, CTDSPL, CTRC, CUEDC1,
CXCL10, CXCR4, CXXC4, CXXC5, CYB561, CYBRD1, CYP1A1, CYP1B1, CYP24A1, CYP2B6, CYP4B1, CYRIB, CYS1, CYSRT1, DACH1, DAGLA, DAPK1, DAPK2, DBN1, DBNDD1, DBP, DCAF4, DCAF4L1, DCAF4L2, DCPH1,
DCST1, DCST2, DDB2, DDI2, DDIT4, DDR1, DEGS1, DEGS2, DENND11, DENND2D, DENND3, DEPTOR, DGKD, DHCR24, DHRS3, DIO2, DKK1, DLG3, DLG5, DLL1, DLX1, DLX2, DLX3, DMD, DMPK,
DNAAF8, DNAH10, DNAH11, DNMBP, DOCK11, DOCK2, DOK7, DOP1B, DPP6, DRC3, DSCAM, DSP, DTX4, DUSP10, DUSP14, DUSP16, DUSP2, DUSP4, DUSP5, DUSP8, E2F3, ECE1, EDA2R, EDARADD, EDN1,
EDN2, EEF2K, EEIG1, EFCAB3, EFEMP1, EFHD1, EFNA1, EFNA3, EFNA4, EFR3B, EGFL8, EGLN2, EGLN3, EGR3, EHBP1L1, EHD1, EHD2, EHF, ELAPOR1, ELF1, ELF3, ELF4, ELFN2, ELL2, ELL3,
ELP2, EMP2, ENAH, ENC1, ENPP1, ENTPD2, ENTPD8, ENTREP1, EPAS1, EPB41L1, EPB41L4A, EPB41L5, EPHA2, EPHA4, EPHB4, EPHB6, EPN3, EPPK1, EPS8L1, EPS8L2, ERBB2, ERBB3, ERF, ERRFI1, ESPN,
ESR1, ESRP1, ESRP2, ESRRA, ETS2, ETV6, EVA1C, EVL, EVPL, EXPH5, EXT1, EZR, F12, F7, FAM110A, FAM110C, FAM135B, FAM13A, FAM167A, FAM174B, FAM20C, FAM241A, FAM43A, FAM53B, FAR2,
FASN, FBLN5, FBXL16, FBXO32, FBXW10, FBXW10B, FDFT1, FGB, FGD3, FGFR2, FGFR4, FHDC1, FHL2, FHOD1, FJX1, FLII, FLNB, FLRT3, FMN1, FN1, FNBP1L, FNDC11, FOSL2, FOXA1, FOXA3,
FOXD2, FOXI1, FOXJ1, FOXO6, FOXP1, FOXP2, FOXP4, FPGS, FRAT1, FRAT2, FRK, FRMD4A, FRMPD3, FSIP2, FUT2, FUT2BP, FUT8, FUT9, FZD4, GAB2, GAB4, GADD45B, GADD45G, GAL3ST2, GALE,
GALNT10, GALNT12, GALNT6, GALNT7, GAN, GAREM1, GAS2L1, GASK1B, GATA3, GATA6, GBP1, GBP2, GBP3, GCLC, GCNT1, GCNT2, GDF15, GDPD3, GGT1, GGT2P, GGT3P, GGT6, GGTLC1, GGTLC2, GGTLC3,
GHR, GIPC1, GIPR, GLI3, GLIS2, GLUD1, GLUD2, GLUL, GLYATL3, GNAI1, GNB1L, GNL3, GOLGA7B, GPAT3, GPD1L, GPR139, GPR141, GPR157, GPR37, GPR37L1, GPR39, GPR87, GPRC5A, GPRC5C, GPRIN3,
GPX2, GRAMD2A, GRB10, GRB7, GREB1, GREP1, GRHL1, GRHL2, GRHL3, GRIK3, GRIK4, GRIN2B, GRM4, GRPR, GSDMC, GSE1, GTF2E1, GTF2IRD1, GUCD1, GUCY1A1, GUCY1A2, GULP1, GZMM, HAGHL, HCAR1,
HDAC11, HDAC5, HDAC7, HEATR4, HEG1, HERPUD1, HES1, HES2, HES7, HEY2, HGD, HID1, HILPDA, HIP1R, HIVEP1, HIVEP2, HIVEP3, HK1, HK2, HMCN1, HMOX1, HNMT, HOXC10, HOXC11, HOXC13,
HOXC4, HOXC6, HOXC8, HPGD, HPX, HR, HRH1, HRH3, HS3ST3A1, HS3ST3B1, HS3ST6, HSBP1L1, HSD11B2, HSD17B2, HSH2D, HSPB1, HSPG2, HTR1D, ICOSLG, ID1, ID2, ID3, IER2, IER3, IER5,
IER5L, IFI44, IFIH1, IFITM10, IGF1R, IGF2BP2, IGFBP4, IGFBP5, IGSF3, IGSF9, IKZF2, IL12A, IL17RE, IL1R1, IL20, IL27, IL6R, IMPDH1, INAVA, INF2, INHBB, INPP4B, INPP5D, INPP5J, INSYN1,
IQANK1, IQCE, IQCJ-SCHIP1, IQGAP2, IRF1, IRF2, IRF2BP2, IRF2BPL, IRS1, IRS2, IRX3, IRX5, IRX6, ISG20, ITGA2, ITGA5, ITGA6, ITGB4, ITGB6, ITPK1, ITPKC, ITPR1, ITPRIPL2, IVL, IYD,
JADE2, JAG2, JARID2, JAZF1, JDP2, JPH1, JUNB, JUP, KALRN, KANTR, KAT6B, KAZALD1, KCNC3, KCNE4, KCNF1, KCNH1, KCNJ11, KCNK2, KCNK5, KCNK6, KCNN4, KCNS3, KCTD1, KCTD15, KDM2A,
KDM6B, KDM7A, KHNYN, KIAA0040, KIAA0513, KIAA1217, KIAA1549, KIAA1671, KIF12, KIF13B, KIF16B, KIF5C, KIFC3, KIT, KITLG, KL, KLF10, KLF11, KLF12, KLF13, KLF16, KLF3, KLF4, KLF5, KLF6,
KLF7, KLF9, KLHDC7A, KLHDC7B, KLHL13, KLHL30, KLHL38, KLK4, KLRG2, KMT5C, KPNA7, KREMEN2, KRT15, KRT16, KRT18, KRT19, KRT2, KRT23, KRT4, KRT40, KRT8, KRT80, KRT83, KYNU, L3HYPDH,
LAD1, LAG3, LAMA5, LAMB2, LASP1, LAX1, LBHD1, LCP1, LDAF1, LDLR, LDLRAD3, LDLRAD4, LEF1, LEKR1, LENG9, LFNG, LGALS2, LGR4, LHFPL2, LHX1, LHX4, LIMK2, LIN7A, LIPG, LIPH,
LIPM, LITAF, LMCD1, LMNA, LMO1, LMO3, LMO4, LMO7, LMTK3, LMX1B, LNX1, LPAR1, LPAR3, LRATD1, LRATD2, LRFN4, LRG1, LRIG1, LRP2, LRP8, LRRC26, LRRC31, LRRC4, LRRC56, LRRC73,
LRRC75B, LRRFIP1, LRRK2, LRRN2, LRTM2, LTBP3, LTBR, LURAP1L, LYPD1, LYPD3, LYPD6B, LZTS2, MAB21L4, MACC1, MACIR, MADD, MAFF, MAFK, MAG, MAGI3, MALRD1, MAML2, MAML3, MAP2K3, MAP3K1,
MAP3K14, MAP3K5, MAP3K8, MAP7D1, MAPK15, MAPKAPK2, MARCKS, MARK1, MARVELD3, MAT2A, MB, MB21D2, MBNL2, MBOAT1, MBP, MCC, MCIDAS, MCRIP2, MECOM, MED13L, MEF2D, MEPE, MESP1, METRNL, MFNG,
MGAM, MID1, MID1IP1, MIDEAS, MIDN, MISP, MISP3, MKX, MLLT3, MLLT6, MLPH, MMEL1, MMP16, MMP9, MMRN2, MNT, MOB3B, MOGAT2, MPHOSPH6, MPP3, MPP7, MPPED1, MPPED2, MPST, MPZL2,
MREG, MROH6, MST1R, MSX2, MTA3, MTCL1, MTSS1, MTSS2, MTUS1, MUC1, MUC5B, MYADM, MYB, MYCL, MYCLP1, MYCN, MYLIP, MYO10, MYO16, MYO1B, MYORG, MYPN, MYRFL, MZB1, N4BP3,
NAALADL2, NACC2, NAIP, NANOS1, NANS, NAT1, NAT2, NAV1, NBEAL2, NCCRP1, NCMAP, NCOR2, NDST1, NEBL, NECTIN1, NECTIN2, NECTIN4, NEDD4L, NEDD9, NEK6, NEK8, NFATC4, NFE2L2, NFIA, NFIB,
NFKBIZ, NHERF1, NHERF2, NHS, NHSL3, NIBAN2, NINJ1, NOD2, NOG, NOL3, NOL4, NOL4L, NOP16, NOTCH1, NOTCH3, NPNT, NPR3, NR1D1, NR1D2, NR1H3, NR2F1, NR2F2, NR2F6, NR3C1, NR4A2,
NR6A1, NRARP, NRCAM, NREP, NRG4, NRIP1, NRK, NRP1, NTN4, NUAK1, NUAK2, NUDT4, NUMBL, NUPR1, NVL, NXNL2, NXPH3, NYNRIN, OAS1, ODC1, OLR1, OPHN1, OPN3, OSBPL10, OSBPL5,
OSBPL7, OSER1, OSGIN1, OSR2, OTOGL, OTOP3, OVGP1, OVOL1, OVOL2, OXGR1, OXTR, P2RY2, P2RY6, PACSIN3, PAK4, PALM2AKAP2, PALM3, PALMD, PAQR4, PAQR7, PARD3, PARD6B, PARP8, PARP9, PATZ1,
PAWR, PAX9, PBX1, PCDH1, PCDH10, PCDH17, PCDH7, PCDHAC2, PCED1B, PCF11, PCMTD1, PCP4, PCSK5, PDCD4, PDE10A, PDE4B, PDE4D, PDGFB, PDGFC, PDLIM5, PDZD2, PDZRN3, PER2, PERM1, PEX11A,
PFKFB3, PGR, PHEX, PHF20, PHF21B, PHF23, PHLDA1, PHLDA2, PHLDB1, PHLDB2, PHLPP1, PIK3AP1, PIK3C2B, PIK3IP1, PIK3R1, PIK3R3, PIM3, PITPNM1, PITX1, PKDCC, PKIA, PKP1, PKP3, PLA2G4F, PLCB4,
PLCD3, PLCE1, PLCH1, PLCL1, PLD1, PLD2, PLEC, PLEKHA6, PLEKHA7, PLEKHB1, PLEKHF1, PLEKHF2, PLEKHG2, PLEKHG6, PLEKHH1, PLEKHH3, PLEKHN1, PLEKHS1, PLIN1, PLK2, PLLP, PLPP2, PLPP3, PLXDC2, PLXNA2,
PLXNA4, PLXNB1, PLXNB2, PLXND1, PMEPA1, PMP22, PNPLA7, PNRC1, POLR1G, POLR3C, POU2AF3, POU2F3, PPARGC1B, PPFIA3, PPFIBP2, PPL, PPM1H, PPM1L, PPP1R13L, PPP1R18, PPP1R3B, PPP1R3C, PPP1R3D, PPP1R9B, PPP2R2C,
PPP2R3A, PPP3CA, PPT1, PRAG1, PRDM7, PRDM9, PREX1, PRICKLE3, PRKCD, PRKCE, PRKN, PRLR, PROB1, PRODH, PRR15, PRR15L, PRR5, PRRG4, PRRT1B, PRRT2, PRRT3, PRSS22, PRSS27, PRSS8, PRXL2B,
PSD3, PSD4, PSG1, PSG3, PSG4, PSG6, PSG7, PSG8, PSG9, PSTPIP2, PTAFR, PTCHD1, PTGER3, PTGES, PTK6, PTP4A2, PTPN12, PTPN13, PTPN14, PTPRH, PTPRJ, PTPRU, PUS10, PWWP2B, PXK,
PXMP4, PXN, PYCARD, PYGL, QKI, RAB11FIP4, RAB15, RAB17, RAB20, RAB26, RAB27B, RAB31, RAB3D, RAB3IL1, RAB40C, RAB7B, RABEP1, RAI1, RALGPS2, RAP1GAP, RAP2C, RAPGEF3, RAPGEF6, RAPGEFL1, RAPH1,
RARA, RARG, RASA3, RASAL1, RASD2, RASEF, RASGEF1A, RASL11B, RASSF10, RASSF3, RASSF7, RBBP8NL, RBM20, RBM47, RBPMS, RCAN1, RCAN3, RCC2, RDH10, RDH13, REL, REPIN1, RERE, RERG, RETREG1,
RFLNA, RFX5, RGL2, RGMB, RGS16, RHBDF1, RHBDL2, RHOB, RHOBTB1, RHOBTB3, RHOH, RHOV, RHPN2, RHPN2P1, RIN1, RIN2, RIPOR1, RIPOR3, RMND1, RND1, RND3, RNF103, RNF125, RNF144B, RNF145,
RNF152, RNF207, RNF213, RNF217, RNF222, RNF223, RNF224, RNF39, RNF44, ROM1, RORC, RPS6KA5, RREB1, RRS1, RTKN, RTL8A, RTL8B, RTL8C, RTN4RL1, RTN4RL2, RUNX1, RUNX2, RXRA, S100A14, S100A16,
S1PR3, S1PR5, SACK1B, SACK1F, SACK1H, SAMD11, SAMD12, SAMD4A, SAPCD2, SASH1, SAT1, SBNO2, SCARA3, SCD, SCHIP1, SCIN, SCNN1A, SCNN1G, SDC1, SDC4, SDCBP2, SDR16C5, SECTM1, SELENBP1, SELENOP,
SEMA3C, SEMA3F, SEMA4C, SEMA7A, SERINC5, SERPINB2, SERPINE1, SERTAD2, SERTAD3, SERTAD4, SETBP1, SFN, SGMS1, SH2D4A, SH3BP4, SH3BP5, SH3PXD2A, SH3RF1, SH3RF2, SH3TC1, SH3TC2, SHANK1, SHB, SHISA2, SHISA6,
SHLD2, SHOC2, SHROOM2, SHROOM3, SHROOM4, SIDT1, SIK1, SIPA1L3, SIX4, SIX5, SLC11A2, SLC16A3, SLC16A5, SLC16A6, SLC1A2, SLC1A5, SLC22A23, SLC22A5, SLC25A18, SLC25A29, SLC29A2, SLC29A3, SLC2A1, SLC2A10, SLC2A12,
SLC2A14, SLC2A3, SLC2A5, SLC34A2, SLC35A1, SLC35D4, SLC38A1, SLC38A2, SLC40A1, SLC41A2, SLC43A2, SLC44A2, SLC4A8, SLC52A3, SLC5A6, SLC6A14, SLC6A6, SLC6A9, SLC7A11, SLC7A2, SLC7A5, SLC7A6, SLC7A8, SLC9A1, SLC9A2,
SLCO4A1, SLITRK6, SMAD3, SMAD6, SMAD7, SMIM14, SMIM31, SMIM32, SMIM5, SMOC1, SNAPC2, SNED1, SOCS2, SOCS3, SORBS2, SOSTDC1, SOX12, SOX13, SOX2, SOX4, SOX9, SP140, SP140L, SP6, SPATA13,
SPATA2L, SPDEF, SPINT1, SPIRE2, SPNS2, SPOPL, SPRY1, SPSB1, SPTBN2, SPTLC2, SPTSSA, SPTSSB, SQOR, SQSTM1, SRARP, SRCIN1, SREBF1, SRGAP1, SRMS, SRXN1, SSBP2, SSH3, SSTR2, ST3GAL1, ST3GAL4,
ST3GAL5, ST6GAL1, ST6GALNAC2, ST6GALNAC4, STARD10, STARD13, STARD4, STAT6, STC1, STC2, STEAP3, STEAP4, STKLD1, STMND1, STOM, STON1, STON1-GTF2A1L, STX19, STX3, SULT1A1, SULT1A2, SULT1A3, SULT1A4, SULT2B1, SUSD3,
SUSD6, SWAP70, SYBU, SYDE2, SYNC, SYNGR3, SYNPO, SYNPO2, SYT12, SYT15, SYT15B, SYT16, SYT17, SYTL2, SYTL3, SYTL4, SYTL5, TACC1, TACR3, TACSTD2, TAFA2, TANC2, TAOK3, TBATA, TBC1D2,
TBC1D30, TBC1D4, TBC1D9, TBL1X, TBL1XR1, TBL1Y, TBX1, TC2N, TCAF2, TCAF2C, TCEA3, TCF7L1, TCF7L2, TDO2, TEAD1, TEAD2, TEAD3, TEAD4, TENM2, TENT5A, TENT5B, TENT5C, TESMIN, TET3, TFAP2A,
TFAP2B, TFAP2C, TFAP4, TFPI, TGFB2, TGFB3, TGFBR2, TGFBR3, TGIF1, TGIF2, THBD, THBS1, THRA, THRB, THRSP, TINAGL1, TJP2, TJP3, TKT, TLCD1, TLE1, TLE3, TM4SF1, TMC1, TMC5,
TMC6, TMC7, TMC8, TMCC3, TMEM106A, TMEM131L, TMEM132A, TMEM135, TMEM139, TMEM164, TMEM165, TMEM184A, TMEM184B, TMEM229B, TMEM265, TMEM267, TMEM268, TMEM37, TMEM40, TMEM45B, TMEM52B, TMEM63A, TMEM63C, TMEM79, TMEM86A,
TMEM88, TMPRSS13, TMPRSS2, TMTC2, TNFAIP2, TNFAIP8, TNFRSF11B, TNFRSF12A, TNFRSF19, TNFRSF1A, TNFRSF21, TNFSF10, TNFSF15, TNK2, TNNI2, TNRC18, TNS1, TNS2, TNS3, TNS4, TOB1, TOX3, TP53I11, TP53INP2, TP63,
TPBG, TPCN1, TPD52L1, TPO, TPRN, TRAF3IP2, TRAF4, TRAF5, TRERF1, TREX1, TRIB1, TRIB2, TRIB3, TRIL, TRIM14, TRIM16, TRIM16L, TRIM27, TRIM29, TRIM3, TRIM31, TRIM47, TRIM55, TRIM71, TRIM8,
TRIM9, TRIP10, TRIP6, TRNP1, TRPM4, TRPS1, TRPV6, TSC22D1, TSC22D3, TSHZ2, TSKU, TSPAN14, TSPAN15, TSPAN5, TSPAN9, TTC39A, TTC39C, TTC6, TTC7A, TTC9, TUBA3C, TUBA3D, TUBAL3, TUFT1, TWNK,
TXNRD1, UBE2QL1, UBL3, UBL4A, UBTD1, UBTD2, UGCG, UNC13D, UNC5A, UNC5B, UNC5C, USP3, USP53, UST, VASN, VASP, VAV1, VAV3, VDR, VEGFA, VEGFC, VEPH1, VGLL1, VIPR1, VIT,
VLDLR, VPS37B, VPS37C, VTCN1, VXN, WDFY2, WDR64, WDR97, WFS1, WNT4, WNT5A, WNT6, WNT7B, WNT9A, WWC1, WWC2, XBP1, XKRX, YAP1, YPEL3, ZBTB10, ZBTB2, ZBTB42, ZBTB7A, ZBTB7B,
ZBTB7C, ZC3H12A, ZC3H4, ZCCHC2, ZFAND5, ZFHX3, ZFP36L1, ZFP36L2, ZHX2, ZMAT4, ZMIZ1, ZNF217, ZNF296, ZNF385A, ZNF395, ZNF444, ZNF467, ZNF469, ZNF488, ZNF503, ZNF516, ZNF521, ZNF608, ZNF703, ZNF704,
ZNF710, ZNF750, ZNF827, ZNFX1, ZNRF1, ZNRF2, ZP2, ZSWIM4

Gene list: PMC8967035-pone.0262378.s009.xlsx-CPI1612 50 nM down-ZR751
Study: PMC8967035
